Organism: Mus musculus (genes given as human orthologs)
Source: Harmonizome dataset MPO Gene-Phenotype Associations
Set type: phenotype
Association: gene-phenotype associations from phenotyping studies of knockout mice
Measurement: association by various assays depending on phenotype

Genes (125):
ACVR2A ALKBH1 ALX1 AMELY ANKH APC ASXL1 BAZ1B BMP5 BMP7 BRD4 CACNA1S CASK CBFB CCN2 CCND1 CHRD CHST11 CHUK CNBP COL11A1 COL27A1 COL2A1 CTSK DKK1
DLG1 DLX5 DLX6 ECE1 EDN1 EDNRA EGFR EGR2 EYA1 FAM20C FBN1 FGFR1 FGFRL1 FIGN FLVCR1 FOXC1 FOXC2 FOXI3 FUZ GJA1 GJB2 GLI2 GPC3 GRB2 GSC
HAND2 HAT1 HHAT HOXA3 HSPG2 IDUA IFT27 IHH IRF6 ITGB1 KLF2 LMNA LPAR4 LTBP1 MKS1 MMP14 MMP2 MNT MSX1 NABP2 NDST1 NFIC NPR2 OTX2 PAPPA2
PAX9 PDPK1 PDS5B PGAP1 PHEX PITX1 PITX2 POSTN PRDM16 PRKRA PRRX1 PTCH1 PTH1R PTHLH RFNG ROR2 RPGRIP1L RSPO2 RYK SATB2 SC5D SFN SH3PXD2B SIX1 SKI
SLC25A21 SLC39A13 SMAD2 SOSTDC1 SOX9 SPRY4 TBX1 TBX15 TCOF1 TFAP2A TGFB2 TMEM67 TNFRSF11B TP63 TRPS1 TWSG1 VEGFA WDR19 WNT5A XYLT1 YBX1 ZEB1 ZIC3 ZIC5 ZMPSTE24

Set: abnormal mandible morphology
any structural anomaly of the lower bony framework of the mouth where the inferior teeth are held (Mammalian Phenotype Ontology, MP_0000458)
Link: http://www.informatics.jax.org/searches/Phat.cgi?id=MP:0000458
